GO term: external side of plasma membrane (part 1 of 2)
Species: Mus musculus
Database: Gene Ontology annotations
Description: The leaflet of the plasma membrane that faces the extracellular side of the cell, including any protein embedded in, attached to, or peripherally associated with it.
Identifier: GO:0009897
Synonyms: external leaflet of plasma membrane; outer surface of cytoplasmic membrane
Parent terms: is a side of membrane; part of plasma membrane; part of cell surface
Child terms with annotated genes: extrinsic component of external side of plasma membrane (2); external side of apical plasma membrane (6)
Aspect: cellular component
Evidence codes: IBA biological aspect of ancestor; IDA direct assay; IEA electronic annotation; IMP mutant phenotype; ISA sequence alignment; ISO sequence orthology; ISS sequence or structural similarity; NAS non-traceable author statement

Genes annotated directly (287):
- Abca1: located in, IDA PMID:23931754
- Abcg1: located in, IDA PMID:16556852; IEA; ISO
- Adam24: is active in, IBA | located in, IDA PMID:19129510
- Adam26a: is active in, IBA | located in, IDA PMID:19129510
- Adam29: is active in, IBA | located in, IDA PMID:19129510
- Adam30: located in, IDA PMID:19129510
- Adam4: located in, IDA PMID:19129510
- Adam6a: located in, IDA PMID:19129510
- Adam9: located in, IDA PMID:9920899
- Adgra3: is active in, IBA | located in, IDA (part of stromal cell; part of testis) PMID:17882221
- Adgre1 (adhesion G protein-coupled receptor E1): located in, IDA (part of blood cell; part of blood) PMID:10943842; IDA PMID:11911823; IDA PMID:11911824; IDA (part of macrophage) PMID:12163569
- Adgre5: is active in, IDA PMID:19299737
- Alcam: located in, IDA (part of B cell; part of spleen) PMID:9209500; IDA (part of CD4-positive, alpha-beta T cell; part of spleen) PMID:9209500; IDA (part of CD8-positive, alpha-beta T cell; part of spleen) PMID:9209500
- Ano1: located in, IDA PMID:23576756
- Anpep (alanyl aminopeptidase, membrane): is active in, IDA PMID:21708977 | located in, IDA PMID:21708977
- Antxr1 (anthrax toxin receptor 1): located in, IEA; ISO PMID:21129411
- Antxr2: located in, IDA PMID:23716698
- Anxa5: located in, IDA PMID:17082577; IDA (part of lens fiber) PMID:19623612; IDA PMID:19934022; IDA PMID:21508411
- Art2b: located in, IDA PMID:9300695
- Astn1: located in, IDA PMID:20573900
- Atp1b2: located in, IDA (part of cerebellar cortex) PMID:2438288
- B2m: located in, IDA (part of T cell) PMID:1538753
- Btla: located in, IDA (part of lymphocyte) PMID:15568026
- Calr: located in, IDA (part of egg cell) PMID:15136153
- Ccl19: located in, IDA (part of T cell; part of spleen) PMID:19008373
- Ccl21b: located in, IDA (part of T cell; part of spleen) PMID:19008373
- Ccr2: is active in, IBA | located in, IDA PMID:23610400
- Ccr4: is active in, IBA | located in, IDA (part of T cell; part of spleen) PMID:19008373
- Ccr5: is active in, IBA | located in, IDA (part of CD4-positive, alpha-beta T cell) PMID:16301745; IDA (part of T cell; part of spleen) PMID:19008373; IDA PMID:23610400; IEA; 2 more
- Ccr6: is active in, IBA | located in, IDA PMID:23034280
- Ccr7: is active in, IBA | located in, IDA (part of T cell; part of spleen) PMID:19008373
- Cd14: is active in, IDA PMID:19299737; IBA | located in, IDA PMID:8612135; ISS; IEA; ISO
- Cd19: located in, IDA PMID:12882831; IDA PMID:14662849; IDA PMID:14990792; IDA (part of T cell) PMID:15368291; 6 more
- Cd1d1: is active in, IBA | located in, IDA PMID:10201995; IDA (part of fibroblast) PMID:11754812; IDA PMID:14557411; IDA PMID:17082577; 2 more
- Cd2: is active in, IBA | located in, IDA (part of T cell) PMID:12874832; IDA (part of CD4-positive, alpha-beta T cell) PMID:8125140; IEA; ISO PMID:21460847
- Cd200r1: is active in, IBA | located in, IDA (part of lymphocyte; part of blood) PMID:15274657; IDA (part of spleen) PMID:15274657; IDA (part of thymus) PMID:15274657; IDA (part of bone marrow) PMID:15274657; 1 more
- Cd200r1l: is active in, IBA | located in, IEA
- Cd200r2: is active in, IBA | located in, IDA (part of lymphocyte; part of blood) PMID:15274657; IDA (part of spleen) PMID:15274657; IDA (part of thymus) PMID:15274657; IDA (part of bone marrow) PMID:15274657; 1 more
- Cd200r3: is active in, IBA | located in, IDA (part of lymphocyte; part of blood) PMID:15274657; IDA (part of spleen) PMID:15274657; IDA (part of thymus) PMID:15274657; IDA (part of bone marrow) PMID:15274657
- Cd200r4: is active in, IBA | located in, IDA (part of lymphocyte; part of blood) PMID:15274657; IDA (part of spleen) PMID:15274657; IDA (part of thymus) PMID:15274657; IDA (part of bone marrow) PMID:15274657; 1 more
- Cd209b: is active in, IBA | located in, IDA (part of macrophage) PMID:14707091; ISO
- Cd22: is active in, IBA | located in, IDA PMID:8418208
- Cd226: is active in, IBA | located in, IDA (part of natural killer cell) PMID:19648922
- Cd244a: is active in, IBA | located in, IDA (part of natural killer cell) PMID:10072077; ISO PMID:17213291
- Cd24a: is active in, IDA PMID:19299737; IBA | located in, IDA (part of pancreatic D cell; part of islets of Langerhans) PMID:10365441; IDA (part of blood cell; part of blood) PMID:10943842; IDA PMID:12882831; IDA (part of erythrocyte) PMID:12940824; 39 more
- Cd27: is active in, IBA | located in, IDA PMID:21508411; IDA PMID:21737317
- Cd274: is active in, IBA | located in, IDA PMID:15568026
- Cd276: is active in, IBA | located in, IDA (part of fibroblast) PMID:12925852; IDA (part of macrophage) PMID:12925852; IDA (part of B cell) PMID:12925852; IDA (part of dendritic cell) PMID:12925852; 1 more
- Cd28: is active in, IBA | located in, IDA (part of T cell) PMID:12874832; IDA PMID:23793062; IMP PMID:7688139; IDA PMID:7790813; 3 more
- Cd33: located in, ISO PMID:20660734
- Cd34: located in, IDA (part of blood cell; part of blood) PMID:10943842; IDA (part of blood cell; part of liver) PMID:10943842; IDA PMID:12714519; IDA PMID:12900455; 5 more
- Cd36: located in, IDA (part of macrophage) PMID:15690042; IDA PMID:16061696
- Cd3e: is active in, IBA | located in, IDA (part of T cell) PMID:10072077; IDA (part of T cell) PMID:10485657; IDA (part of T cell) PMID:15368291; IDA PMID:17277142; 11 more
- Cd4: is active in, IBA | located in, IDA (part of T cell) PMID:10072077; IDA PMID:10704459; IDA (part of blood cell; part of blood) PMID:10943842; IDA (part of T cell) PMID:12421911; 44 more
- Cd40: is active in, IBA | located in, IDA (part of B cell) PMID:10979977; IDA (part of myeloid dendritic cell) PMID:14560001; IDA PMID:15240714; IDA PMID:17277142; 3 more
- Cd40lg: located in, IDA PMID:17082577
- Cd44: is active in, IDA PMID:19299737 | located in, IDA (part of T cell) PMID:10072077; IDA PMID:10704459; IDA PMID:10848813; IDA (part of blood cell; part of liver) PMID:10943842; 27 more
- Cd48: is active in, IBA | located in, IDA (part of spleen) PMID:1383383; IDA (part of thymus) PMID:1383383; IDA (part of stem cell) PMID:18971422; IDA (part of hematopoietic stem cell) PMID:20660734
- Cd5: located in, IDA PMID:14662849; IDA PMID:17357106; IDA PMID:17941951; IDA PMID:22732588; 4 more
- Cd55: is active in, IDA PMID:19299737 | located in, IDA (part of erythrocyte) PMID:18947875
- Cd59a: is active in, IDA PMID:19299737 | located in, IDA (part of erythrocyte) PMID:18947875
- Cd69: located in, IDA (part of T cell) PMID:15240667; IDA (part of CD4-positive, alpha-beta T cell) PMID:16227984; IDA (part of CD4-positive, alpha-beta T cell) PMID:16301745; IDA (part of CD4-positive, alpha-beta T cell) PMID:16973387; 14 more
- Cd74: located in, IDA (part of CD4-positive, alpha-beta T cell; part of blood) PMID:15322158; IDA (part of T cell) PMID:19723499; IDA PMID:7679955
- Cd79a: is active in, IBA | located in, IDA PMID:1373499
- Cd79b: is active in, IBA | located in, IDA PMID:1373499
- Cd80 (CD80 antigen): is active in, IBA | located in, IDA PMID:1385153; IDA (part of myeloid dendritic cell) PMID:14560001; IDA (part of myeloid dendritic cell) PMID:15240714; IDA (part of astrocyte) PMID:15314074; 4 more
- Cd83: located in, IDA (part of CD4-positive, alpha-beta T cell; part of blood) PMID:15322158
- Cd86: is active in, IBA | located in, IDA (part of dendritic cell) PMID:12801066; IDA (part of myeloid dendritic cell) PMID:14560001; IDA PMID:14643301; IDA (part of myeloid dendritic cell) PMID:15240714; 3 more
- Cd8a: is active in, IBA | located in, IDA (part of T cell) PMID:10072077; IDA (part of plasmacytoid dendritic cell) PMID:10648399; IDA PMID:10704459; IDA (part of blood cell; part of blood) PMID:10943842; 35 more
- Cd8b1: located in, IDA PMID:10704459; IDA (part of T cell) PMID:15294943; IDA (part of T cell) PMID:1673361; IDA (part of T cell) PMID:7589135
- Cd9 (CD9 antigen): located in, IDA PMID:15199151
- Cdh13: located in, IDA PMID:15210937
- Cdh5: located in, IDA PMID:20711984
- Ceacam1: located in, IDA (part of B cell) PMID:12832451; IDA (part of T cell; part of spleen) PMID:23123061; IDA (part of T cell; part of Peyer's patch) PMID:23123061; IDA (part of T cell; part of colon lamina propria) PMID:23123061; 3 more
- Ceacam2: located in, IDA PMID:10491101
- Cfh: is active in, IDA PMID:19299737
- Chrna4: located in, IDA (part of B cell; part of spleen) PMID:15963492
- Chrna7: located in, IDA (part of B cell; part of spleen) PMID:15963492
- Chrnb2 (cholinergic receptor nicotinic beta 2 subunit): located in, IDA (part of B cell; part of spleen) PMID:15963492
- Clec14a: is active in, IBA; IEA; ISO (part of endothelial tip cell) PMID:25745997
- Clec2d: is active in, IBA | located in, IDA PMID:12858173; IDA PMID:14990792
- Clec2i: is active in, IBA | located in, IDA PMID:12858173
- Clec4b2: located in, IDA (part of dendritic cell) PMID:19786536
- Clec7a: located in, IDA (part of mature neutrophil) PMID:12163569; IDA (part of macrophage) PMID:12163569; IDA (part of dendritic cell) PMID:12163569; IDA (part of monocyte) PMID:12163569; 3 more
- Clptm1: located in, IDA PMID:7547685
- Cntfr: is active in, IBA; IEA; ISO | located in, ISS
- Cr1l: located in, IDA (part of erythrocyte) PMID:18947875
- Cr2: located in, IDA (part of follicular B cell) PMID:11435465; IDA (part of marginal zone B cell of spleen) PMID:11435465; IDA PMID:14662849; IDA (part of B cell; part of spleen) PMID:15909309; 2 more
- Crlf2: located in, IDA PMID:15488943
- Ctla4: is active in, IBA | located in, IDA (part of CD4-positive, alpha-beta T cell) PMID:16227984; IEA; ISO
- Ctsb: located in, IDA PMID:12782676; ISO
- Ctsk: located in, IDA PMID:12782676
- Ctsl: located in, IDA PMID:12782676; ISS; ISO
- Cxcl10: located in, IDA (part of T cell; part of spleen) PMID:19008373
- Cxcl12: is active in, IBA | located in, IDA (part of T cell; part of spleen) PMID:19008373
- Cxcl9 (C-X-C motif chemokine ligand 9): located in, IDA (part of T cell; part of spleen) PMID:19008373
- Cxcr3: is active in, IBA | located in, IDA (part of T cell; part of spleen) PMID:19008373; ISO; IEA
- Cxcr4: is active in, IBA | located in, IDA (part of T cell; part of spleen) PMID:19008373
- Cxcr5 (C-X-C motif chemokine receptor 5): is active in, IBA | located in, IDA (part of T cell) PMID:23583643
- Dag1 (dystroglycan 1): located in, IDA PMID:12797959
- Dlk1: located in, IDA (part of hepatocyte; part of liver) PMID:18988804; IDA (part of hematopoietic cell; part of liver) PMID:18988804
- Dnai2 (dynein axonemal intermediate chain 2): located in, IDA (part of secondary oocyte) PMID:18547164
- Efna5: is active in, IBA | located in, ISS; IEA; ISO
- Enpep: is active in, IDA PMID:16889841 | located in, IDA (part of B cell) PMID:7795661
- Enpp3: is active in, IBA | located in, IDA PMID:25692702; ISS; IEA; ISO
- Entpd1: is active in, IMP PMID:17502665
- F2 (coagulation factor II): colocalizes with, IEA; ISO
- Fas: is active in, IBA | located in, IDA (part of dendritic cell) PMID:12801066; IDA PMID:15632112; IDA (part of fibroblast) PMID:16365167; IDA (part of lymphocyte) PMID:16493007; 4 more
- Fasl: located in, IDA (part of CD4-positive, alpha-beta T cell) PMID:16973387; IDA (part of CD8-positive, alpha-beta T cell) PMID:16973387
- Fcer1a: is active in, IBA | located in, IDA PMID:2527850; IDA (part of mast cell) PMID:9000133
- Fcer1g: is active in, IBA | located in, IDA (part of mast cell) PMID:14764707; IDA PMID:2527850
- Fcer2a: is active in, IBA | located in, IDA (part of follicular B cell) PMID:11435465; IDA PMID:12882831; IDA PMID:14662849; IDA (part of B cell; part of spleen) PMID:15909309; 4 more
- Fcgr1: is active in, IBA | located in, IDA PMID:11911823
- Fcgr2b: is active in, IBA | located in, IDA PMID:8552190; IDA PMID:8769481
- Fcgr3 (Fc receptor, IgG, low affinity III): is active in, IBA | located in, IDA PMID:19360001
- Fcmr: located in, IDA PMID:15632112
- Fcrl6: is active in, IBA | located in, IDA PMID:17213291; ISO PMID:17213291
- Flot1: located in, IDA PMID:25429154
- Flt3: located in, IDA (part of stem cell) PMID:23528453
- Flt3l: located in, IDA PMID:7505204; IDA PMID:8896402
- Gfra1: is active in, IBA | located in, ISO; IEA
- Gfra3 (glial cell line derived neurotrophic factor family receptor alpha 3): is active in, IBA | located in, IDA PMID:9452475
- Glra1: located in, IDA PMID:17145751
- Glrb: located in, ISA PMID:17145751
- Gp1ba: colocalizes with, IDA (part of platelet; part of megakaryocyte) PMID:19443707; IEA; ISO
- Gp2: located in, ISS; ISO
- Gpc4: located in, IEA; ISO PMID:10585884
- Gpihbp1: located in, IDA PMID:17403372; IDA PMID:20620994; ISO
- Gsr: located in, IDA PMID:24029230
- Gucy2g (guanylate cyclase 2g): located in, IDA PMID:14713286
- Gypa: located in, IDA PMID:10848813
- H2-Aa: located in, IDA PMID:11148202; IDA PMID:7679955; IDA (part of B cell) PMID:8598040; IDA PMID:8598041; 3 more
- H2-Ab1: located in, IDA PMID:11148202; IDA (part of dendritic cell) PMID:12801066; IDA (part of dendritic cell) PMID:14643301; IDA (part of B cell) PMID:7679955; 5 more
- H2-D1: is active in, IBA | located in, IDA PMID:12902470; IDA (part of T cell) PMID:1538753
- H2-K1: is active in, IBA | located in, IDA (part of fibroblast) PMID:11754812; IDA PMID:12902470; IDA PMID:14990792; IDA (part of astrocyte) PMID:15314074; 3 more
- H2-M3: located in, IDA (part of lymphocyte) PMID:16476767; IDA PMID:8464890
- H2-Q9: is active in, IBA | located in, IDA PMID:18541714
- Heg1: located in, IDA PMID:19151727
- Hyal2: colocalizes with, IDA (part of platelet; part of megakaryocyte) PMID:19443707; ISO | located in, ISO
- Hyal5 (hyaluronoglucosaminidase 5): located in, IDA PMID:16925524
- Icam1: located in, IDA (part of CD4-positive, alpha-beta T cell) PMID:16973387; IDA (part of CD8-positive, alpha-beta T cell) PMID:16973387; IDA PMID:18684012
- Icos: located in, IDA (part of T cell) PMID:10760791; IDA (part of CD4-positive, alpha-beta T cell) PMID:16227984; IDA (part of T cell; part of spleen) PMID:19008373; IDA (part of T cell) PMID:23583643
- Icosl: is active in, IBA | located in, IDA PMID:10657606; IDA (part of precursor B cell) PMID:10760791
- Ifng: located in, IDA PMID:16177108; IDA PMID:17658279; IDA PMID:19838199; IDA PMID:20399120; 5 more
- Ighd: located in, IDA (part of B cell) PMID:10072077; IDA (part of B cell) PMID:10704460; IDA (part of splenocyte) PMID:14557413; IDA PMID:14662849; 11 more
- Ighg1: located in, IDA PMID:18762567
- Ighm: located in, IDA (part of B cell) PMID:10072077; IDA (part of B cell) PMID:10704460; IDA (part of B cell) PMID:10979977; IDA PMID:12882831; 19 more
- Iglc1: located in, IDA PMID:1373499
- Igsf21: located in, IDA PMID:28864826
- Il12rb1: is active in, IBA | located in, IDA (part of CD4-positive, alpha-beta T cell) PMID:15220916
- Il12rb2: is active in, IBA | located in, IDA (part of CD4-positive, alpha-beta T cell) PMID:15220916
- Il13: located in, IDA PMID:18792410; IDA PMID:19666510
- Il13ra2: is active in, IBA | located in, IDA (part of skeletal muscle myoblast) PMID:20007572
- Il17a: located in, IDA PMID:18792410; IDA PMID:19838199; IDA PMID:20706986; IDA PMID:23034280
- Il1r1: located in, IDA PMID:23034280
- Il1rl1: located in, IDA (part of mast cell) PMID:12714518; IDA PMID:19666510; IDA (part of macrophage) PMID:8131748; ISO; 1 more
- Il2ra (interleukin 2 receptor, alpha chain): is active in, IBA | located in, IDA (part of T cell) PMID:10072077; IDA (part of T cell) PMID:10760791; IDA (part of CD4-positive, alpha-beta T cell) PMID:12867038; IDA PMID:14990792; 27 more
- Il2rb: is active in, IBA | located in, IDA PMID:15345225; IDA (part of CD4-positive, alpha-beta T cell) PMID:16227984; IDA PMID:17082577; IDA (part of T cell) PMID:19723499; 3 more
